Organism: Rattus norvegicus
Source: Rat Genome Database Pathway Ontology annotations
Evidence codes: ISO sequence orthology

Genes annotated directly: ISO from SMPDB (20):
F9, Klkb1, F13b, F3, Vkorc1, F11, F2, Fgb, F12, F8, F7, Plg, Ggcx, Fgg, Fga, F10, Plat, F13a1, F5, Col1a1

Pathway: bivalirudin pharmacodynamics pathway
The pathway of bivalirudin-target interaction and of the biochemical or physiological responses to drug. The drug is a bivalent direct thrombin inhibitor. Genetic variations can cause differences in the response of the organism to the drug.
Identifier: PW:0002149
Parent terms: is a bivalirudin drug pathway
